Disease: Blast Crisis
Species: Mus musculus
Database: Rat Genome Database disease ontology annotations
Description: An advanced phase of chronic myelogenous leukemia, characterized by a rapid increase in the proportion of immature white blood cells (blasts) in the blood and bone marrow to greater than 30%.
Identifier: DOID:9002473
Synonyms: Blast Crises; Blast Phase; BLAST PHASE CHRONIC MYELOGENOUS LEUKEMIA, BCR-ABL1 POSITIVE; Blast Phases
Parent terms: is a chronic myeloid leukemia; is a Neoplastic Cell Transformation
Evidence codes: IMP mutant phenotype; ISO sequence orthology

Genes annotated directly (6):
- Aicda (activation-induced cytidine deaminase): ISO from CTD PMID:21570118
- Bcr (BCR activator of RhoGEF and GTPase): ISO from CTD PMID:21570118
- Esr2 (estrogen receptor 2 (beta)): IMP PMID:12740446
- Hmox1 (heme oxygenase 1): ISO PMID:22139798
- Mir150 (microRNA 150): ISO PMID:21501493
- Tcn2 (transcobalamin 2): ISO PMID:1059479
